Organism: Mus musculus
Source: miEAA, GO Annotations indirect mature

microRNAs (34):
- mmu-miR-5133
- mmu-miR-425-5p
- mmu-miR-3110-5p
- mmu-miR-7b-5p
- mmu-miR-124-3p
- mmu-miR-324-3p
- mmu-miR-466l-5p
- mmu-miR-149-5p
- mmu-miR-3077-3p
- mmu-miR-1194
- mmu-miR-340-5p
- mmu-miR-3475-3p
- mmu-miR-26a-5p
- mmu-miR-3471
- mmu-miR-15a-5p
- mmu-miR-5114
- mmu-miR-30e-5p
- mmu-miR-136-5p
- mmu-miR-466d-5p
- mmu-miR-181a-5p
- mmu-miR-301b-3p
- mmu-miR-34b-5p
- mmu-miR-466i-5p
- mmu-miR-1943-5p
- mmu-miR-122-5p
- mmu-miR-669b-5p
- mmu-miR-19b-3p
- mmu-let-7b-5p
- mmu-miR-466k
- mmu-miR-3084-3p
- mmu-miR-223-3p
- mmu-miR-1966-5p
- mmu-miR-758-3p
- mmu-miR-5101

microRNA set: negative regulation of protein dephosphorylation (GO:0035308)
